Relations of Homo sapiens SLC39A4 in MSigDB transcription factor motif sets, through Pathway Commons

SLC39A4 has its expression controlled by HNF4A; MYB; PAX4.